Organism: Homo sapiens
Source: miEAA, miRWalk GO mature

microRNAs (19):
hsa-miR-10a-5p hsa-miR-10b-5p hsa-miR-1262 hsa-miR-148a-3p hsa-miR-149-5p hsa-miR-183-5p hsa-miR-195-5p hsa-miR-223-3p hsa-miR-24-3p hsa-miR-26b-5p hsa-miR-320a-3p hsa-miR-324-3p hsa-miR-335-5p hsa-miR-34a-5p hsa-miR-484 hsa-miR-9-5p hsa-miR-92a-1-5p hsa-miR-92a-3p hsa-miR-98-5p

microRNA set: GO0005355 glucose transmembrane transporter activity
